Relations of Homo sapiens WDR91 in curated interaction databases, through Pathway Commons

WDR91 interacts with ANKFY1 (BioGRID) [PMID 34079125]; APEX1 (BioGRID) [PMID 28986522]; ARIH2 (IntAct/BioGRID) [PMID 16169070]; BAG6 (IntAct/BioGRID) [PMID 26496610]; BECN1 (IntAct/BioGRID) [PMID 26783301, 28404643]; CCNF (BioGRID) [PMID 36114006]; CCT2 (BioGRID) [PMID 33961781]; CDC42 (BioGRID) [PMID 31871319]; CEP135 (IntAct) [PMID 35709258]; CUL3 (BioGRID) [PMID 25011449]; DLG3 (IntAct/BioGRID) [PMID 26496610]; DNAL4 (BioGRID) [PMID 33961781]; GATA4 (BioGRID) [PMID 35182466]; HTT (IntAct) [PMID 17500595, 32814053]; HUWE1 (IntAct/BioGRID) [PMID 26496610]; LRRK2 (IntAct) [PMID 31046837]; NAPA (BioGRID) [PMID 33961781]; NTRK1 (BioGRID) [PMID 25921289]; NUDC (IntAct) [PMID 25036637]; PLEKHA4 (BioGRID) [PMID 31091453]; PRNP (IntAct/BioGRID) [PMID 29791485]; RAB7A (BioGRID) [PMID 34432599]; RAB8A (IntAct) [PMID 26824392, 29125462]; RAB9A (BioGRID) [PMID 34079125]; RAPGEF2 (IntAct/BioGRID) [PMID 26496610].
WDR91 interacts with SDCBP (IntAct) [PMID 16169070]; STX8 (IntAct) [PMID 16169070]; SYNCRIP (IntAct/BioGRID) [PMID 26496610]; TP53 (BioGRID) [PMID 32807901]; TRIM25 (BioGRID) [PMID 29117863]; TRIM67 (BioGRID) [PMID 36215168]; WDR81 (IntAct/BioGRID) [PMID 26783301, 27126989, 28404643]; WFDC2 (IntAct/BioGRID) [PMID 28514442, 33961781]; WWOX (BioGRID) [PMID 24550385]; XPO1 (BioGRID) [PMID 26673895]; YTHDC1 (BioGRID) [PMID 34048709].